# protoheme IX farnesyltransferase activity

Organism: Homo sapiens
Source: Gene Ontology annotations
Aspect: molecular function
Evidence codes: IBA biological aspect of ancestor; IEA electronic annotation; TAS traceable author statement

Catalysis of the reaction: protoheme IX + (2E,6E)-farnesyl diphosphate + H2O = heme O + diphosphate.

Genes annotated directly (1):
- COX10 (cytochrome c oxidase assembly factor heme A:farnesyltransferase COX10): enables, TAS; IEA; IBA

Identifier: GO:0008495
Synonyms: haem O synthase activity; heme A:farnesyltransferase activity; heme O synthase activity; protohaem IX farnesyltransferase activity
Parent terms: is a prenyltransferase activity
